Phenotype: Elevated urine 2,3-dihydroxy-2-methylbutanoic acid level
Species: Homo sapiens
Database: Human Phenotype Ontology gene annotations
Description: The amount of 2,3-dihydroxy-2-methylbutanoic acidin the urine, normalized for urine concentration, is above the upper limit of normal.
Identifier: HP:6000469
Synonyms: 2-methyl-2,3-dihydroxybutyrate high in urine; Elevated urine 2-methyl-2,3-dihydroxybutyrate level
Parent terms: is a Elevated urinary monocarboxylic acid level

Genes with this phenotype in their diseases (1):
- ECHS1 (enoyl-CoA hydratase, short chain 1): mitochondrial short-chain Enoyl-Coa hydratase 1 deficiency (OMIM:616277, 4/4)
